Organism: Mus musculus
Source: TFLink, small- and large-scale evidence (part 1 of 5)

Targets (16012):
1110004F10Rik, 1500011B03Rik, 1600014C23Rik, 1700001O22Rik, 1700009N14Rik, 1700010I14Rik, 1700012A03Rik, 1700012B07Rik, 1700013D24Rik, 1700018B08Rik, 1700018F24Rik, 1700020L13Rik, 1700020N01Rik, 1700028J19Rik, 1700028K03Rik, 1700029H14Rik, 1700056E22Rik, 1700064H15Rik, 1700069L16Rik, 1700102P08Rik, 1700109H08Rik, 1700113H08Rik, 1700122O11Rik, 1810010H24Rik, 1810024B03Rik,
1810049J17Rik, 1810062G17Rik, 2010109A12Rik, 2010315B03Rik, 2200002D01Rik, 2200002J24Rik, 2210016L21Rik, 2210418O10Rik, 2310009B15Rik, 2310022A10Rik, 2310033P09Rik, 2310057M21Rik, 2310061I04Rik, 2410002F23Rik, 2410137M14Rik, 2510039O18Rik, 2610008E11Rik, 2610021A01Rik, 2610318N02Rik, 2700049A03Rik, 2810021J22Rik, 2810408A11Rik, 2900026A02Rik, 3110001I22Rik, 3110070M22Rik,
3110082J24Rik, 3300002I08Rik, 3425401B19Rik, 3830408C21Rik, 4833439L19Rik, 4921504E06Rik, 4921528I07Rik, 4930404H24Rik, 4930408O17Rik, 4930432M17Rik, 4930438A08Rik, 4930442H23Rik, 4930444P10Rik, 4930447C04Rik, 4930503L19Rik, 4930507D05Rik, 4930519G04Rik, 4930519P11Rik, 4930522L14Rik, 4930523C07Rik, 4930524J08Rik, 4930535I16Rik, 4930544D05Rik, 4930550C14Rik, 4930553M12Rik,
4930558K02Rik, 4930563M21Rik, 4930564D02Rik, 4931422A03Rik, 4931429L15Rik, 4932414N04Rik, 4933406P04Rik, 4933407L21Rik, 4933408J17Rik, 4933409G03Rik, 4933415A04Rik, 4933421I07Rik, 4933424G06Rik, 4933427D06Rik, 4933427D14Rik, 4933428G20Rik, 4933430I17Rik, 5730507C01Rik, 5730522E02Rik, 5730596B20Rik, 6030469F06Rik, 6030498E09Rik, 6330409D20Rik, 6430548M08Rik, 6430550D23Rik,
6820408C15Rik, 8030441M13Rik, 9030612E09Rik, 9130008F23Rik, 9130213A22Rik, 9130230L23Rik, 9230106D20Rik, 9230112D13Rik, 9330161L09Rik, 9430015G10Rik, 9430069I07Rik, 9430097D07Rik, 9530002B09Rik, 9530068E07Rik, 9830107B12Rik, A030005K14Rik, A130051J06Rik, A130057D12Rik, A1cf, A230052G05Rik, A2m, A330017A19Rik, A4galt, A4gnt, A530064D06Rik,
A530084C06Rik, A630001G21Rik, A630010A05Rik, A630095N17Rik, A730015C16Rik, A730049H05Rik, A730061H03Rik, A730071L15Rik, A830005F24Rik, A830031A19Rik, A930002H24Rik, A930003A15Rik, A930004D18Rik, A930033H14Rik, AA474408, AA986860, Aaas, Aacs, Aadacl2fm1, Aadat, Aagab, Aak1, Aamdc, Aamp, Aanat,
Aar2, Aard, Aars1, Aars2, Aarsd1, Aasdh, Aasdhppt, Aass, Aatf, Aatk, Abat, Abca1, Abca12, Abca14, Abca15, Abca16, Abca17, Abca2, Abca3, Abca4, Abca5, Abca6, Abca7, Abca8a, Abca8b,
Abca9, Abcb10, Abcb1a, Abcb1b, Abcb4, Abcb6, Abcb7, Abcb8, Abcb9, Abcc1, Abcc10, Abcc12, Abcc2, Abcc3, Abcc4, Abcc5, Abcc6, Abcc8, Abcc9, Abcd1, Abcd2, Abcd3, Abcd4, Abce1, Abcf1,
Abcf2, Abcf3, Abcg1, Abcg2, Abcg3, Abcg4, Abcg5, Abcg8, Abhd10, Abhd11, Abhd12, Abhd13, Abhd14a, Abhd14b, Abhd15, Abhd16a, Abhd16b, Abhd17a, Abhd17b, Abhd17c, Abhd18, Abhd3, Abhd4, Abhd5, Abhd6,
Abhd8, Abi1, Abi2, Abi3, Abitram, Abl1, Abl2, Ablim1, Ablim2, Ablim3, Abr, Abracl, Abraxas1, Abraxas2, Abt1, Abtb1, Abtb2, Abtb3, Acaa1a, Acaa1b, Acaa2, Acaca, Acacb, Acad10, Acad11,
Acad12, Acad8, Acad9, Acadl, Acadm, Acads, Acadsb, Acadvl, Acan, Acap1, Acap2, Acap3, Acat1, Acat2, Acat3, Acbd3, Acbd4, Acbd5, Acbd6, Acbd7, Accs, Accsl, Acd, Ace, Acer2,
Acer3, Ache, Acin1, Ackr1, Ackr3, Ackr4, Acly, Acmsd, Aco1, Aco2, Acod1, Acot1, Acot11, Acot12, Acot13, Acot2, Acot3, Acot7, Acot8, Acot9, Acox1, Acox2, Acox3, Acoxl, Acp1,
Acp2, Acp3, Acp5, Acp6, Acp7, Acrbp, Acsbg1, Acsbg2, Acsbg3, Acsf2, Acsf3, Acsl1, Acsl3, Acsl4, Acsl5, Acsl6, Acsm2, Acsm3, Acss1, Acss2, Acss3, Acta1, Actb, Actg1, Actg2,
Actl11, Actl6a, Actl6b, Actl7b, Actl9, Actn1, Actn2, Actn3, Actn4, Actr10, Actr1a, Actr1b, Actr2, Actr3, Actr3b, Actr5, Actr6, Actr8, Actrt2, Actrt3, Acvr1, Acvr1b, Acvr1c, Acvr2a, Acvr2b,
Acvrl1, Acy1, Acy3, Acyp1, Ada, Adad1, Adad2, Adam10, Adam11, Adam12, Adam15, Adam17, Adam19, Adam1b, Adam22, Adam23, Adam26a, Adam3, Adam30, Adam32, Adam33, Adam39, Adam5, Adam8, Adam9,
Adamts1, Adamts10, Adamts12, Adamts13, Adamts14, Adamts15, Adamts16, Adamts17, Adamts18, Adamts19, Adamts2, Adamts20, Adamts3, Adamts4, Adamts5, Adamts6, Adamts7, Adamts8, Adamts9, Adamtsl1, Adamtsl2, Adamtsl3, Adamtsl4, Adamtsl5, Adap1,
Adap2, Adar, Adarb1, Adarb2, Adat1, Adat2, Adat3, Adck1, Adck2, Adck5, Adcy10, Adcy2, Adcy3, Adcy5, Adcy7, Adcy8, Adcy9, Adcyap1, Adcyap1r1, Add1, Add3, Adgb, Adgra1, Adgra2, Adgra3,
Adgrb1, Adgrb2, Adgrb3, Adgrd1, Adgre1, Adgre4, Adgre5, Adgrf4, Adgrg1, Adgrg2, Adgrg5, Adgrg6, Adgrg7, Adgrl1, Adgrl2, Adgrl3, Adgrl4, Adgrv1, Adh1, Adh5, Adh7, Adhfe1, Adi1, Adipor1, Adipor2,
Adk, Adm, Adm2, Adnp, Adnp2, Ado, Adora1, Adora2a, Adora2b, Adpgk, Adprh, Adprhl1, Adprm, Adprs, Adra1a, Adra1b, Adra1d, Adra2b, Adrb1, Adrb2, Adrm1, Adsl, Adss1, Adss2, Adtrp,
Aebp1, Aebp2, Aen, Afap1, Afap1l1, Afap1l2, Afdn, Aff1, Aff2, Aff4, Afg1l, Afg2a, Afg3l1, Afg3l2, Afm, Afmid, Afp, Aftph, Agap1, Agap3, Agbl1, Agbl2, Agbl3, Agbl4, Agbl5,
Agfg1, Agfg2, Aggf1, Agk, Agl, Agmat, Agmo, Ago1, Ago2, Ago3, Ago4, Agpat1, Agpat2, Agpat3, Agpat4, Agpat5, Agps, Agr2, Agr3, Agrn, Agrp, Agt, Agtpbp1, Agtr1a, Agtr1b,
Agtrap, Ahctf1, Ahcy, Ahcyl1, Ahcyl2, Ahdc1, Ahi1, Ahnak, Ahnak2, Ahrr, Ahsa1, Ahsa2, AI182371, AI606181, AI854703, AI987944, Aicda, Aida, Aif1, Aif1l, Aifm1, Aifm2, Aifm3, Aig1, Aim2,
Aimp1, Aimp2, Aip, Aipl1, Aire, Airim, Ajap1, Ajm1, Ajuba, Ak1, Ak2, Ak3, Ak4, Ak5, Ak6, Ak7, Ak8, Ak9, Akain1, Akap1, Akap10, Akap11, Akap12, Akap13, Akap5,
Akap6, Akap7, Akap8, Akap8l, Akap9, Akip1, Akirin1, Akirin2, Akna, Aknad1, Akr1a1, Akr1b1, Akr1b10, Akr1b8, Akr1c14, Akr1c19, Akr1cl, Akr1d1, Akr1e1, Akr7a5, Akt1, Akt1s1, Akt2, Akt3, Aktip,
Alad, Alas1, Alb, Alcam, Aldh16a1, Aldh18a1, Aldh1a2, Aldh1a3, Aldh1a7, Aldh1b1, Aldh1l1, Aldh1l2, Aldh2, Aldh3a1, Aldh3a2, Aldh3b1, Aldh3b2, Aldh4a1, Aldh5a1, Aldh6a1, Aldh7a1, Aldh9a1, Aldoa, Aldoart1, Aldoart2,
Aldob, Aldoc, Alg1, Alg11, Alg12, Alg13, Alg14, Alg2, Alg3, Alg5, Alg6, Alg8, Alg9, Alk, Alkal2, Alkbh1, Alkbh2, Alkbh3, Alkbh4, Alkbh5, Alkbh6, Alkbh7, Alkbh8, Alms1, Alox12,
Alox12b, Alox12e, Alox5, Alox5ap, Alox8, Aloxe3, Alpk1, Alpk3, Alpl, Als2, Als2cl, Alx1, Alyref, Alyref2, Amacr, Ambra1, Amd1, Amdhd1, Amdhd2, Amelx, Amer2, Amer3, Amfr, Amhr2, Amigo1,
Amigo2, Amigo3, Ammecr1, Ammecr1l, Amn1, Amot, Amotl1, Amotl2, Ampd2, Ampd3, Amph, Amt, Amz1, Amz2, Anapc1, Anapc10, Anapc11, Anapc13, Anapc15, Anapc16, Anapc2, Anapc4, Anapc5, Anapc7, Ang,
Ang2, Angel1, Angel2, Angpt1, Angpt2, Angptl1, Angptl2, Angptl4, Angptl8, Ank, Ank1, Ank2, Ank3, Ankar, Ankdd1b, Ankef1, Ankfn1, Ankfy1, Ankhd1, Ankib1, Ankle1, Ankle2, Ankmy1, Ankmy2, Ankra2,
Ankrd10, Ankrd11, Ankrd12, Ankrd13a, Ankrd13b, Ankrd13c, Ankrd13d, Ankrd16, Ankrd17, Ankrd2, Ankrd22, Ankrd24, Ankrd26, Ankrd27, Ankrd28, Ankrd29, Ankrd33, Ankrd34a, Ankrd34b, Ankrd35, Ankrd37, Ankrd39, Ankrd40, Ankrd42, Ankrd44,
Ankrd45, Ankrd46, Ankrd48, Ankrd50, Ankrd52, Ankrd54, Ankrd55, Ankrd6, Ankrd60, Ankrd61, Ankrd63, Ankrd68, Ankrd7, Ankrd9, Anks1, Anks1b, Anks3, Anks6, Ankub1, Ankzf1, Anln, Ano1, Ano10, Ano2, Ano3,
Ano4, Ano5, Ano6, Ano7, Ano8, Ano9, Anp32a, Anp32b, Anp32e, Anpep, Antkmt, Antxr1, Antxr2, Anxa1, Anxa11, Anxa2, Anxa2r2, Anxa3, Anxa4, Anxa5, Anxa6, Anxa7, Anxa8, Anxa9, Aoc1,
Aox1, Aox3, Aox4, Ap1ar, Ap1b1, Ap1g1, Ap1g2, Ap1m1, Ap1m2, Ap1s1, Ap1s2, Ap1s3, Ap2a1, Ap2a2, Ap2b1, Ap2m1, Ap2s1, Ap3b1, Ap3b2, Ap3d1, Ap3m1, Ap3m2, Ap3s1, Ap3s2, Ap4b1,
Ap4e1, Ap4m1, Ap4s1, Ap5b1, Ap5m1, Ap5s1, Ap5z1, Apaf1, Apba1, Apba2, Apba3, Apbb1, Apbb1ip, Apbb2, Apbb3, Apc, Apc2, Apcdd1, Apeh, Apela, Apex1, Apex2, Aph1a, Aph1b, Aph1c,
Api5, Apip, Aplf, Apln, Aplnr, Aplp1, Aplp2, Apmap, Apoa1, Apoa2, Apob, Apobec1, Apobec2, Apobec3, Apobr, Apoc2, Apod, Apoe, Apoh, Apol6, Apol7a, Apol7c, Apold1, Apoo, App,
Appbp2, Appl1, Appl2, Aprt, Aptx, Aqp11, Aqp3, Aqp5, Aqp7, Aqp8, Aqp9, Aqr, Ar, Araf, Arap1, Arap2, Arap3, Arb2a, Arc, Arcn1, Areg, Arel1, Arf1, Arf2, Arf3,
Arf4, Arf5, Arf6, Arfgap1, Arfgap2, Arfgap3, Arfgef1, Arfgef2, Arfgef3, Arfip1, Arfip2, Arfrp1, Arg1, Arg2, Arglu1, Arhgap1, Arhgap10, Arhgap11a, Arhgap12, Arhgap15, Arhgap17, Arhgap18, Arhgap19, Arhgap20, Arhgap21,
Arhgap22, Arhgap23, Arhgap24, Arhgap25, Arhgap26, Arhgap27, Arhgap28, Arhgap29, Arhgap30, Arhgap31, Arhgap32, Arhgap33, Arhgap35, Arhgap36, Arhgap39, Arhgap4, Arhgap40, Arhgap42, Arhgap44, Arhgap45, Arhgap6, Arhgap8, Arhgap9, Arhgdia, Arhgdib,
Arhgdig, Arhgef1, Arhgef10, Arhgef10l, Arhgef11, Arhgef12, Arhgef15, Arhgef16, Arhgef17, Arhgef18, Arhgef19, Arhgef2, Arhgef25, Arhgef26, Arhgef28, Arhgef3, Arhgef33, Arhgef37, Arhgef39, Arhgef4, Arhgef40, Arhgef5, Arhgef6, Arhgef7, Arhgef9,
Arid1a, Arid1b, Arid2, Arid3a, Arid3b, Arid3c, Arid4a, Arid4b, Arid5a, Arid5b, Arih1, Arih2, Ark2c, Ark2n, Arl1, Arl10, Arl11, Arl13b, Arl14ep, Arl15, Arl16, Arl2, Arl2bp, Arl3, Arl4a,
Arl4c, Arl4d, Arl5a, Arl5b, Arl5c, Arl6, Arl6ip1, Arl6ip4, Arl6ip5, Arl6ip6, Arl8a, Arl8b, Arl9, Armc1, Armc10, Armc12, Armc2, Armc3, Armc5, Armc6, Armc7, Armc8, Armc9, Armcx1, Armcx2,
Armcx3, Armcx4, Armcx5, Armh1, Armh2, Armh3, Armh4, Arnt, Arnt2, Arpc1a, Arpc1b, Arpc2, Arpc3, Arpc4, Arpc5, Arpc5l, Arpin, Arpp19, Arpp21, Arrb1, Arrb2, Arrdc1, Arrdc2, Arrdc3, Arrdc4,
Arsa, Arsb, Arsg, Arsi, Arsk, Art3, Art4, Art5, Artn, Arv1, Arvcf, Arx, Asah1, Asap1, Asap2, Asb1, Asb10, Asb13, Asb14, Asb15, Asb16, Asb17, Asb3, Asb4, Asb6,
Asb7, Asb8, Ascc1, Ascc2, Ascc3, Ascl1, Ascl2, Ascl4, Ascl5, Asf1a, Asf1b, Asgr1, Asgr2, Ash1l, Ash2l, Asic1, Asic2, Asic3, Asic4, Asic5, Asl, Asns, Asnsd1, Aspa, Aspdh,
Aspg, Asph, Asphd1, Asphd2, Aspm, Aspn, Asprv1, Aspscr1, Asrgl1, Ass1, Aste1, Astl, Astn1, Astn2, Asxl1, Asxl2, Asxl3, Asz1, Atad1, Atad2, Atad2b, Atad3a, Atad5, Atat1, Atcay,
Ate1, Atf1, Atf2, Atf3, Atf4, Atf5, Atf6, Atf6b, Atf7, Atf7ip, Atf7ip2, Atg10, Atg101, Atg12, Atg13, Atg14, Atg16l1, Atg16l2, Atg2a, Atg2b, Atg3, Atg4a, Atg4b, Atg4c, Atg4d,
Atg5, Atg5lrt, Atg7, Atg9a, Atg9b, Atic, Atl1, Atl2, Atl3, Atm, Atmin, Atn1, Atoh1, Atoh7, Atoh8, Atosa, Atosb, Atox1, Atp10a, Atp10b, Atp10d, Atp11a, Atp11b, Atp11c, Atp12a,
Atp13a1, Atp13a2, Atp13a3, Atp13a4, Atp13a5, Atp1a1, Atp1a2, Atp1a4, Atp1b1, Atp1b2, Atp1b3, Atp23, Atp2a1, Atp2a2, Atp2a3, Atp2b1, Atp2b2, Atp2b4, Atp2c1, Atp2c2, Atp4a, Atp5f1a, Atp5f1b, Atp5f1c, Atp5f1d,
Atp5f1e, Atp5if1, Atp5mc1, Atp5mc2, Atp5mc3, Atp5me, Atp5mf, Atp5mg, Atp5mj, Atp5mk, Atp5pb, Atp5pd, Atp5pf, Atp5po, Atp6ap1, Atp6ap1l, Atp6ap2, Atp6v0a1, Atp6v0a2, Atp6v0a4, Atp6v0b, Atp6v0c, Atp6v0d1, Atp6v0d2, Atp6v0e,
Atp6v0e2, Atp6v1a, Atp6v1b2, Atp6v1c1, Atp6v1c2, Atp6v1d, Atp6v1e1, Atp6v1f, Atp6v1g1, Atp6v1g2, Atp6v1h, Atp7a, Atp7b, Atp8a1, Atp8a2, Atp8b1, Atp8b2, Atp8b3, Atp8b4, Atp8b5, Atp9a, Atp9b, Atpaf1, Atpaf2, Atpsckmt,
Atr, Atraid, Atrip, Atrn, Atrnl1, Atrx, Atxn1, Atxn10, Atxn1l, Atxn2, Atxn2l, Atxn3, Atxn7, Atxn7l1, Atxn7l2, Atxn7l3, Atxn7l3b, AU018091, AU040320, AU041133, Auh, Aunip, Aup1, Aurka, Aurkaip1,
Aurkb, Aurkc, Auts2, Aven, Avil, Avl9, Avpi1, Avpr1a, Avpr1b, AW146154, AW551984, AW554918, Axdnd1, Axin1, Axin2, Axl, AY074887, Azi2, Azin1, Azin2, B020011L13Rik, B230217C12Rik, B230307C23Rik, B2m, B3galnt1,
B3galnt2, B3galt1, B3galt4, B3galt5, B3galt6, B3gat2, B3gat3, B3glct, B3gnt2, B3gnt3, B3gnt4, B3gnt5, B3gnt7, B3gnt8, B3gnt9, B430218F22Rik, B430305J03Rik, B4galnt1, B4galnt2, B4galnt3, B4galnt4, B4galt1, B4galt2, B4galt3, B4galt4,
B4galt5, B4galt6, B4galt7, B4gat1, B930094E09Rik, B9d1, B9d2, Baalc, Baat, Babam1, Babam2, Bacc1, Bace1, Bace2, Bach1, Bach2, Bad, Bag1, Bag2, Bag3, Bag4, Bag5, Bag6, Bahcc1, Bahd1,
Baiap2, Baiap2l1, Baiap2l2, Baiap3, Bak1, Bambi, Banf1, Bank1, Banp, Bap1, Bard1, Barhl1, Barhl2, Barx1, Barx2, Basp1, Batf, Batf2, Batf3, Bax, Baz1a, Baz1b, Baz2a, Baz2b, BB014433,
Bbc3, Bbip1, Bbof1, Bbs1, Bbs10, Bbs12, Bbs2, Bbs4, Bbs5, Bbs7, Bbs9, Bbx, BC016579, BC024978, BC025920, BC029722, BC030500, BC034090, BC048507, BC048562, BC049762, BC051142, BC061237, BC106179, Bcam,
Bcan, Bcap29, Bcap31, Bcar1, Bcar3, Bcas1, Bcas2, Bcas3, Bcat1, Bcat2, Bccip, Bcdin3d, Bche, Bckdha, Bckdhb, Bckdk, Bcl10, Bcl11a, Bcl11b, Bcl2, Bcl2l1, Bcl2l10, Bcl2l11, Bcl2l12, Bcl2l13,
Bcl2l14, Bcl2l15, Bcl2l2, Bcl3, Bcl6, Bcl6b, Bcl7a, Bcl7b, Bcl7c, Bcl9, Bcl9l, Bclaf1, Bclaf3, Bcor, Bcorl1, Bcr, Bcs1l, Bdh1, Bdh2, Bdkrb1, Bdkrb2, Bdnf, Bdp1, Bean1, Becn1,
Begain, Bend3, Bend4, Bend5, Bend6, Bend7, Best1, Bet1, Bet1l, Bex1, Bex3, Bfar, Bfsp1, Bfsp2, Bglap3, Bhlha15, Bhlha9, Bhlhb9, Bhlhe40, Bhlhe41, Bhmt2, Bicc1, Bicd1, Bicd2, Bicdl1,
Bicdl2, Bicral, Bid, Bik, Bin1, Bin2, Bin3, Birc2, Birc3, Birc5, Birc6, Birc7, Bivm, Blcap, Blm, Blmh, Blnk, Bloc1s1, Bloc1s2, Bloc1s3, Bloc1s4, Bloc1s5, Bloc1s6, Bltp1, Bltp3a,
Bltp3b, Blvra, Blvrb, Blzf1, Bmal1, Bmal2, Bmerb1, Bmf, Bmi1, Bmp1, Bmp2, Bmp2k, Bmp4, Bmp6, Bmp7, Bmp8a, Bmp8b, Bmper, Bmpr1a, Bmpr1b, Bmpr2, Bms1, Bmyc, Bnc1, Bnc2,
Bnip1, Bnip2, Bnip3, Bnip3l, Bnip5, Bnipl, Boc, Bod1, Bod1l, Bok, Bola1, Bola2, Bola3, Boll, Bop1, Bora, Borcs5, Borcs6, Borcs7, Borcs8, Bpgm, Bphl, Bpi, Bpifa3, Bpifb4,
Bpifb5, Bpifb6, Bpnt1, Bpnt2, Bptf, Braf, Brap, Brat1, Brca1, Brca2, Brcc3, Brd1, Brd10, Brd2, Brd3, Brd4, Brd7, Brd8, Brd9, Brdt, Brf1, Brf2, Bri3, Bri3bp, Brinp1,
Brinp2, Brinp3, Brip1, Brix1, Brk1, Brme1, Brms1, Brms1l, Brox, Brpf1, Brpf3, Brsk1, Brsk2, Brwd1, Brwd3, Bscl2, Bsdc1, Bsg, Bsn, Bsnd, Bspry, Bst1, Bst2, Bsx, Btaf1,
Btbd1, Btbd10, Btbd16, Btbd17, Btbd18, Btbd19, Btbd2, Btbd3, Btbd6, Btbd7, Btbd8, Btbd9, Btc, Btd, Btf3, Btf3l4, Btg1, Btg2, Btg3, Btn1a1, Btn2a2, Btnl1, Btnl10, Btnl2, Btnl9,
Btrc, Bub1, Bub1b, Bub3, Bud13, Bud23, Bud31, Bysl, Bzw1, Bzw2, C130032M10Rik, C130050O18Rik, C1d, C1galt1, C1galt1c1, C1qa, C1qbp, C1qc, C1ql1, C1ql2, C1ql3, C1ql4, C1qtnf1, C1qtnf12, C1qtnf2,
C1qtnf3, C1qtnf4, C1qtnf5, C1qtnf6, C1ra, C1rb, C1rl, C1s1, C1s2, C2, C2cd2, C2cd2l, C2cd3, C2cd4a, C2cd4b, C2cd4c, C2cd4d, C2cd5, C3, C3ar1, C5ar2, C730034F03Rik, C87499, C8b, C8g,
C9, Ca1, Ca10, Ca11, Ca12, Ca13, Ca14, Ca2, Ca3, Ca4, Ca5a, Ca6, Ca7, Ca8, Ca9, Caap1, Cab39, Cab39l, Cabcoco1, Cabin1, Cables1, Cables2, Cabp1, Cabp2, Cabp5,
Cabp7, Cabyr, Cacfd1, Cachd1, Cacna1a, Cacna1b, Cacna1c, Cacna1d, Cacna1e, Cacna1g, Cacna1h, Cacna1i, Cacna1s, Cacna2d1, Cacna2d2, Cacna2d3, Cacna2d4, Cacnb1, Cacnb2, Cacnb3, Cacnb4, Cacng2, Cacng3, Cacng4, Cacng5,
Cacng6, Cacng7, Cacng8, Cactin, Cacul1, Cacybp, Cad, Cadm1, Cadm2, Cadm3, Cadm4, Cadps, Cadps2, Cage1, Calb1, Calb2, Calca, Calcoco1, Calcoco2, Calcr, Calcrl, Cald1, Calhm1, Calhm5, Calhm6,
Calm1, Calm2, Calm3, Calml4, Calr, Calr3, Calr4, Calu, Caly, Camk1, Camk1d, Camk1g, Camk2a, Camk2b, Camk2d, Camk2g, Camk2n1, Camk2n2, Camk4, Camkk1, Camkk2, Camkmt, Camkv, Caml, Camp,
Camsap1, Camsap2, Camsap3, Camta1, Camta2, Cand1, Cand2, Cant1, Canx, Cap1, Cap2, Capn1, Capn10, Capn12, Capn13, Capn15, Capn2, Capn3, Capn5, Capn7, Capn8, Capns1, Caprin1, Caprin2, Caps2,
Capsl, Capstert, Capza1, Capza2, Capzb, Card10, Card11, Card14, Card19, Card6, Carf, Carhsp1, Carinh, Carm1, Carmil1, Carmil3, Carnmt1, Carns1, Cars1, Cars2, Cartpt, Casc3, Casd1, Cask, Caskin1,
Caskin2, Casp14, Casp2, Casp3, Casp4, Casp6, Casp7, Casp8, Casp8ap2, Casp9, Casq1, Casr, Cass4, Cast, Castor1, Castor2, Casz1, Cat, Catip, Catsper2, Catsper4, Catsperd, Catspere2, Catsperg1, Catsperh,
Catsperz, Cav1, Cav2, Cav3, Cavin1, Cavin2, Cavin3, Cavin4, Cbarp, Cbfa2t2, Cbfa2t3, Cbfb, Cbl, Cblb, Cblc, Cblif, Cbll1, Cbln1, Cbln2, Cbln3, Cbln4, Cbr1, Cbr3, Cbr4, Cbs,
Cbx1, Cbx2, Cbx4, Cbx5, Cbx6, Cbx7, Cbx8, Cby1, Cby3, Cc2d1a, Cc2d1b, Cc2d2a, Ccar1, Ccar2, Ccbe1, Ccdc102a, Ccdc106, Ccdc107, Ccdc112, Ccdc116, Ccdc117, Ccdc12, Ccdc120, Ccdc121, Ccdc121rt2,
Ccdc122, Ccdc124, Ccdc126, Ccdc127, Ccdc13, Ccdc134, Ccdc136, Ccdc137, Ccdc138, Ccdc14, Ccdc141, Ccdc146, Ccdc148, Ccdc15, Ccdc150, Ccdc157, Ccdc158, Ccdc159, Ccdc160, Ccdc162, Ccdc163, Ccdc167, Ccdc17, Ccdc170, Ccdc171,
Ccdc172, Ccdc174, Ccdc177, Ccdc178, Ccdc179, Ccdc18, Ccdc180, Ccdc181, Ccdc182, Ccdc184, Ccdc185, Ccdc186, Ccdc187, Ccdc190, Ccdc191, Ccdc192, Ccdc196, Ccdc202, Ccdc24, Ccdc25, Ccdc27, Ccdc28a, Ccdc28b, Ccdc3, Ccdc30,
Ccdc32, Ccdc33, Ccdc34, Ccdc38, Ccdc39, Ccdc40, Ccdc42, Ccdc43, Ccdc47, Ccdc50, Ccdc51, Ccdc57, Ccdc59, Ccdc6, Ccdc60, Ccdc61, Ccdc62, Ccdc63, Ccdc66, Ccdc68, Ccdc69, Ccdc71, Ccdc71l, Ccdc73, Ccdc74a,
Ccdc77, Ccdc8, Ccdc80, Ccdc81, Ccdc82, Ccdc83, Ccdc85a, Ccdc85b, Ccdc85c, Ccdc86, Ccdc87, Ccdc88a, Ccdc88b, Ccdc88c, Ccdc9, Ccdc90b, Ccdc91, Ccdc92, Ccdc92b, Ccdc93, Ccdc97, Ccdc9b, Cchcr1, Ccin, Cck,
Cckar, Cckbr, Ccl1, Ccl2, Ccl20, Ccl25, Ccl27a, Ccl28, Ccl3, Ccl7, Ccl9, Ccm2, Ccm2l, Ccn1, Ccn2, Ccn3, Ccn4, Ccn5, Ccn6, Ccna1, Ccna2, Ccnb1, Ccnb1ip1, Ccnb2, Ccnc,
Ccnd1, Ccnd2, Ccnd3, Ccndbp1, Ccne1, Ccne2, Ccnf, Ccng1, Ccng2, Ccnh, Ccni, Ccnj, Ccnjl, Ccnk, Ccnl1, Ccnl2, Ccno, Ccnq, Ccnt1, Ccnt2, Ccny, Ccnyl1, Ccp110, Ccpg1, Ccr1,
Ccr10, Ccr2, Ccr5, Ccr6, Ccr7, Ccr9, Ccrl2, Ccs, Ccsap, Ccser1, Ccser2, Cct2, Cct3, Cct4, Cct5, Cct6b, Cct7, Cct8, Ccz1, Cd101, Cd109, Cd151, Cd160, Cd164, Cd164l2,
Cd177, Cd180, Cd19, Cd1d1, Cd2, Cd200, Cd200l1, Cd200r1, Cd209c, Cd209f, Cd22, Cd244a, Cd247, Cd248, Cd24a, Cd27, Cd274, Cd276, Cd28, Cd2ap, Cd2bp2, Cd300c2, Cd300e, Cd300lb, Cd300ld3,
Cd300lf, Cd300lg, Cd302, Cd320, Cd33, Cd34, Cd36, Cd37, Cd3d, Cd3g, Cd4, Cd40, Cd44, Cd46, Cd47, Cd48, Cd5, Cd52, Cd53, Cd55, Cd55b, Cd59a, Cd59b, Cd6, Cd63,
Cd68, Cd69, Cd70, Cd72, Cd74, Cd79b, Cd80, Cd81, Cd82, Cd83, Cd84, Cd86, Cd9, Cd93, Cd96, Cd99l2, Cdadc1, Cdan1, Cdc123, Cdc14a, Cdc14b, Cdc16, Cdc20, Cdc20b, Cdc23,
Cdc25a, Cdc25b, Cdc25c, Cdc26, Cdc27, Cdc34, Cdc37, Cdc37l1, Cdc40, Cdc42, Cdc42bpa, Cdc42bpb, Cdc42bpg, Cdc42ep1, Cdc42ep2, Cdc42ep3, Cdc42ep4, Cdc42ep5, Cdc42se1, Cdc42se2, Cdc45, Cdc50a, Cdc50b, Cdc5l, Cdc6,
Cdc7, Cdc73, Cdca2, Cdca3, Cdca4, Cdca5, Cdca7, Cdca7l, Cdca8, Cdcp1, Cdh1, Cdh10, Cdh11, Cdh12, Cdh15, Cdh17, Cdh18, Cdh19, Cdh2, Cdh20, Cdh22, Cdh23, Cdh24, Cdh3, Cdh4,
Cdh5, Cdh6, Cdh7, Cdh8, Cdhr1, Cdhr4, Cdin1, Cdip1, Cdipt, Cdiptos, Cdk1, Cdk10, Cdk11b, Cdk12, Cdk13, Cdk14, Cdk15, Cdk16, Cdk17, Cdk18, Cdk19, Cdk2, Cdk20, Cdk2ap1, Cdk2ap2,
Cdk4, Cdk5, Cdk5r1, Cdk5r2, Cdk5rap1, Cdk5rap2, Cdk5rap3, Cdk6, Cdk7, Cdk8, Cdk9, Cdkal1, Cdkl1, Cdkl2, Cdkl3, Cdkl4, Cdkl5, Cdkn1a, Cdkn1b, Cdkn1c, Cdkn2a, Cdkn2aip, Cdkn2b, Cdkn2c, Cdkn2d,
Cdkn3, Cdnf, Cdo1, Cdon, Cdpf1, Cdr1, Cdr2, Cdr2l, Cdrt4, Cds1, Cds2, Cdt1, Cdv3, Cdx1, Cdx2, Cdx4, Cdyl, Cdyl2, Ceacam1, Ceacam10, Ceacam12, Ceacam14, Ceacam16, Ceacam19, Ceacam2,
Cebpa, Cebpb, Cebpd, Cebpe, Cebpg, Cebpz, Cebpzos, Cecr2, Cel, Cela1, Cela3b, Celf1, Celf2, Celf3, Celf4, Celf5, Celf6, Celsr1, Celsr2, Celsr3, Cemip, Cemip2, Cenatac, Cend1, Cenpa,
Cenpb, Cenpc1, Cenpe, Cenpf, Cenph, Cenpi, Cenpk, Cenpl, Cenpn, Cenpo, Cenpp, Cenpq, Cenps, Cenpt, Cenpu, Cenpv, Cenpw, Cenpx, Cep104, Cep112, Cep120, Cep126, Cep128, Cep131, Cep135,
Cep152, Cep162, Cep164, Cep170, Cep170b, Cep19, Cep192, Cep20, Cep250, Cep290, Cep295, Cep350, Cep41, Cep43, Cep44, Cep55, Cep57, Cep57l1, Cep63, Cep68, Cep70, Cep72, Cep76, Cep78, Cep83,
Cep85, Cep85l, Cep89, Cep95, Cep97, Cept1, Cercam, Cerk, Cerkl, Cers1, Cers2, Cers3, Cers4, Cers5, Cers6, Cert1, Ces1a, Ces1d, Ces1f, Ces1h, Ces2g, Ces3a, Ces4a, Cetn2, Cetn3,
Cetn4, Cfap100, Cfap119, Cfap126, Cfap144, Cfap157, Cfap161, Cfap184, Cfap20, Cfap206, Cfap20dc, Cfap210, Cfap221, Cfap251, Cfap263, Cfap298, Cfap300, Cfap36, Cfap410, Cfap44, Cfap45, Cfap46, Cfap47, Cfap52, Cfap53,
Cfap54, Cfap57, Cfap58, Cfap61, Cfap65, Cfap69, Cfap70, Cfap74, Cfap77, Cfap91, Cfap97, Cfap97d1, Cfb, Cfdp1, Cfh, Cfhr2, Cfl1, Cfl2, Cflar, Cfp, Cftr, Cgas, Cggbp1, Cgn, Cgnl1,
Cgref1, Cgrrf1, Ch25h, Chac1, Chac2, Chad, Chadl, Chaf1a, Chaf1b, Champ1, Chat, Chchd1, Chchd2, Chchd2l2, Chchd3, Chchd4, Chchd5, Chchd6, Chchd7, Chd1, Chd1l, Chd2, Chd3, Chd4, Chd5,
Chd6, Chd7, Chd8, Chd9, Chdh, Chek1, Chek2, Cherp, Chfr, Chga, Chgb, Chi3l1, Chic1, Chic2, Chid1, Chil3, Chil5, Chit1, Chka, Chkb, Chl1, Chm, Chmp1a, Chmp1b2, Chmp2a,
Chmp2b, Chmp3, Chmp4b, Chmp4c, Chmp5, Chmp6, Chmp7, Chn1, Chn2, Chodl, Chordc1, Chp1, Chp2, Chpf, Chpf2, Chpt1, Chrac1, Chrd, Chrdl2, Chrm3, Chrm5, Chrna10, Chrna3, Chrna4, Chrna7,
Chrna9, Chrnb1, Chrnb2, Chrnb3, Chrnb4, Chrnd, Chrne, Chrng, Chst1, Chst10, Chst11, Chst12, Chst13, Chst14, Chst15, Chst2, Chst3, Chst5, Chst7, Chst8, Chst9, Chsy1, Chsy3, Chtf18, Chtf8,
Chtop, Chuk, Churc1, Ciao1, Ciao2a, Ciao2b, Ciao3, Ciapin1, Ciart, Cib1, Cib2, Cibar1, Cibar2, Cic, Cidea, Cideb, Cidec, Cilk1, Cilp, Cilp2, Cimap1a, Cimap1b, Cimap2, Cimap3, Cimip2a,
Cimip2b, Cimip2c, Cimip3, Cimip4, Cimip5, Cinp, Cip2a, Cipc, Cirbp, Cirsr, Cisd1, Cisd2, Cisd3, Cish, Cit, Cited1, Cited2, Cited4, Ciz1, CK137956, Ckap2, Ckap2l, Ckap4, Ckap5, Ckb,
Cklf, Ckm, Ckmt1, Cks1b, Cks2, Clasp1, Clasp2, Clasrp, Clba1, Clca3a2, Clca4a, Clcc1, Clcf1, Clcn1, Clcn2, Clcn3, Clcn4, Clcn5, Clcn6, Clcn7, Clcnka, Clcnkb, Cldn1, Cldn10, Cldn11,
Cldn12, Cldn13, Cldn14, Cldn15, Cldn22, Cldn23, Cldn3, Cldn34c1, Cldn4, Cldn5, Cldn7, Cldnd1, Clec10a, Clec11a, Clec12a, Clec16a, Clec18a, Clec1b, Clec2d, Clec2g, Clec2i, Clec2l, Clec2m, Clec3a, Clec3b,
Clec4a1, Clec4b1, Clec4d, Clec4f, Clec4g, Clgn, Clhc1, Clic1, Clic3, Clic4, Clic5, Clint1, Clip1, Clip2, Clip3, Clip4, Clk1, Clk2, Clk3, Clk4, Clmn, Clmp, Cln3, Cln5, Cln6,
Cln8, Clns1a, Clock, Clp1, Clpb, Clpp, Clps, Clptm1, Clptm1l, Clpx, Clrn3, Clspn, Clstn1, Clstn2, Clstn3, Clta, Cltb, Cltc, Clu, Cluh, Clvs1, Clvs2, Clxn, Clybl, Cma1,
Cmah, Cmas, Cmc1, Cmc2, Cmc4, Cmip, Cmklr1, Cmklr2, Cmpk1, Cmpk2, Cmss1, Cmtm1, Cmtm4, Cmtm5, Cmtm6, Cmtm7, Cmtm8, Cmtr1, Cmtr2, Cmya5, CN725425, Cnbd1, Cnbd2, Cnbp, Cndp2,
Cnep1r1, Cnga1, Cnga2, Cnga3, Cnga4, Cngb1, Cnih1, Cnih2, Cnih3, Cnih4, Cnksr1, Cnksr2, Cnksr3, Cnn1, Cnn2, Cnn3, Cnnm1, Cnnm2, Cnnm3, Cnnm4, Cnot1, Cnot10, Cnot11, Cnot12, Cnot2,
Cnot3, Cnot4, Cnot6, Cnot6l, Cnot7, Cnot8, Cnot9, Cnp, Cnppd1, Cnpy1, Cnpy2, Cnpy3, Cnpy4, Cnr1, Cnr2, Cnrip1, Cnst, Cntd1, Cntf, Cntfr, Cntln, Cntn1, Cntn2, Cntn4, Cntn5,
Cntn6, Cntnap1, Cntnap2, Cntnap3, Cntnap4, Cntnap5a, Cntnap5b, Cntnap5c, Cntrl, Cntrob, Coa3, Coa4, Coa5, Coa6, Coa7, Coa8, Coasy, Cobl, Cobll1, Coch, Cog1, Cog2, Cog3, Cog4, Cog5,
Cog6, Cog7, Cog8, Coil, Col10a1, Col11a1, Col11a2, Col12a1, Col13a1, Col14a1, Col15a1, Col16a1, Col17a1, Col18a1, Col19a1, Col1a1, Col1a2, Col20a1, Col22a1, Col23a1, Col25a1, Col26a1, Col27a1, Col2a1, Col3a1,
Col4a1, Col4a2, Col4a3, Col4a4, Col4a5, Col5a1, Col5a2, Col5a3, Col6a1, Col6a2, Col6a3, Col6a4, Col6a5, Col6a6, Col8a1, Col8a2, Col9a1, Col9a3, Colec12, Colgalt1, Colq, Commd1, Commd10, Commd1b, Commd2,
Commd3, Commd4, Commd5, Commd6, Commd7, Commd8, Commd9, Comp, Comt, Comtd1, Cop1, Copa, Copb1, Copb2, Cope, Copg1, Copg2, Coprs, Cops2, Cops3, Cops4, Cops5, Cops6, Cops7a, Cops7b,
Cops8, Cops9, Copz1, Copz2, Coq10a, Coq10b, Coq2, Coq3, Coq4, Coq5, Coq6, Coq7, Coq8a, Coq8b, Coq9, Corin, Coro1a, Coro1b, Coro1c, Coro2a, Coro2b, Coro6, Coro7, Cotl1, Cox10,
Cox11, Cox14, Cox15, Cox16, Cox17, Cox18, Cox19, Cox20, Cox4i1, Cox4i2, Cox5a, Cox5b, Cox5b-ps, Cox6a1, Cox6a2, Cox6b1, Cox6b2, Cox6c, Cox7a1, Cox7a2, Cox7a2l, Cox7b2, Cox7c, Cox8a, Cox8b,
Cox8c, Coxfa4, Coxfa4l2, Coxfa4l3, Cp, Cpa2, Cpa3, Cpa5, Cpap, Cpd, Cpe, Cpeb1, Cpeb2, Cpeb3, Cpeb4, Cped1, Cplane1, Cplane2, Cplx1, Cplx2, Cplx3, Cpm, Cpn1, Cpne1, Cpne2,
Cpne3, Cpne4, Cpne5, Cpne7, Cpne8, Cpne9, Cpox, Cpped1, Cpq, Cpsf1, Cpsf2, Cpsf3, Cpsf4, Cpsf4l, Cpsf6, Cpsf7, Cpt1a, Cpt1b, Cpt1c, Cpt2, Cptp, Cpxm1, Cpxm2, Cpz, Cr1l,
Cr2, Crabp1, Crabp2, Cracd, Cracdl, Cracr2a, Cracr2b, Cradd, Cramp1, Crat, Crb1, Crb2, Crb3, Crbn, Crcp, Crct1, Creb1, Creb3, Creb3l1, Creb3l2, Creb3l4, Creb5, Crebl2, Crebrf, Crebzf,
Creg1, Creld1, Creld2, Crem, Crhr1, Crhr2, Crim1, Crip1, Crip2, Crip3, Cript, Cripto, Crisp2, Crispld1, Crispld2, Crk, Crkl, Crlf1, Crlf2, Crlf3, Crls1, Crmp1, Crnkl1, Crocc, Crot,
Crp, Crppa, Crtac1, Crtam, Crtap, Crtc1, Crtc2, Crtc3, Crx, Crxos, Cry2, Cryaa, Cryab, Cryba1, Cryba2, Cryba4, Crybb2, Crybg1, Crybg2, Crybg3, Cryge, Crygn, Crygs, Cryl1, Crym,
Cryz, Cryzl1, Cryzl2, Cs, Csad, Csdc2, Csde1, Cse1l, Csf1, Csf1r, Csf2ra, Csf2rb, Csf2rb2, Csf3, Csf3r, Csgalnact1, Csgalnact2, Csk, Csmd1, Csmd2, Csmd3, Csn1s1, Csn1s2a, Csn3, Csnk1a1,
Csnk1d, Csnk1e, Csnk1g1, Csnk1g2, Csnk1g3, Csnk2a1, Csnk2a2, Csnk2b, Cspg4, Cspg5, Cspp1, Csrnp1, Csrnp2, Csrnp3, Csrp1, Csrp2, Cst3, Cst5, Cst6, Cst7, Cst8, Cstad, Cstb, Cstdc2, Cstdc5,
Cstf1, Cstf2, Cstf2t, Cstf3, Ct47, Ct55, Ctbp1, Ctbp2, Ctbs, Ctc1, Ctcf, Ctcfl, Ctdnep1, Ctdp1, Ctdsp1, Ctdsp2, Ctdspl, Ctdspl2, Ctf1, Cth, Cthrc1, Ctif, Ctla2a, Ctla2b, Ctla4

Transcription factor: Smc1a (structural maintenance of chromosomes 1A)
